Organism: Homo sapiens
Source: ChEA3 tissue library, skin
Content: genes co-expressed with the factor in samples of this tissue

Co-expressed genes (300):
CRIPTO SALL4 TUNAR VASH2 TRIM71 CECR2 ZIC3 LIN28A VRTN C13orf42 KIF1A ZSCAN10 FGFR4 BEND4 RP11-240B13.2 GALNT17 GDF3 USP44 LIN28B GABRB3 ARID3B ADD2 KLKB1 GRID2 CNTNAP2
SEMA6A SYT6 SNRPN DNMT3B FZD5 CRYGEP UNC5D ZFP42 TERF1 NMRK2 JARID2 AASS PIPOX SEPHS1 RAB17 PHC1 TAFA4 CRIP3 CALB1 SLC7A3 PDZD4 PROKR1 BNIP3P9 RIMS4 LARP7
PODXL CNMD TET1 CLDN6 NANOG DPEP3 N4BP3 ACVR2B SCN4A ZDHHC19 RCOR2 OGDHL CAMKV L1TD1 RP5-1155K23.4 CHST4 CCDC92B ALPL YBX2 NLN RPL39L CENPVL1 RP11-141O19.1 SLC2A3 KIRREL2
PIM2 PHC1P1 JADE1 GAL3ST3 RP11-168P6.2 DPPA4 KIF5C NODAL IGSF1 ADCY2 JPH3 NNAT KLHDC7A OTX2 NR6A1 CALCR GLDC UNC13A CD200 EPHA1 RASL11B SYT1 ZDHHC22 RP11-277E18.2 SMPDL3B
RP11-554D14.2 RP1-302G2.5 TUBB2B ATCAY IL17RD IGLON5 C19orf84 CER1 PIF1 NANOGP8 ABHD12B COL26A1 UGP2 SYT3 LRFN2 APELA LHFPL4 IGSF21 ABCB10P1 ZIC5 SINHCAF LEFTY1 MYCLP1 IGF2BP1 ZNF525
MFSD6L ZIC2 ADCY5 NLGN4X SALL2 LRRN1 WNK3 LL0XNC01-16G2.1 PHF21B CBX2 PROM1 B3GNT7 GRPR CHST8 ADCY8 SCG3 LY6L ANKRD18CP CACNA1I ROR1 FAM131B TEX15 PRM1 KCNG3 ZNF589
MSH2 CACNG5 SYT4 RP11-284L19.1 ANKRD24 RAB11FIP4 GABRA5 SOX14 CBS DPPA5 MSX2P1 CTD-2561J22.2 PABPC1L2B NKAIN1 ATP1A3 PDE9A ITLN2 CRYGB OR3A2 STRBP JAKMIP2 POLR3G LEFTY2 JPH4 PSIP1
TMEM132B KLHL23 LA16C-349E11.1 GRIK5 MCRIP2P1 TEK VWDE USP28 ANOS1 C16orf96 MSANTD3-TMEFF1 PRKCG MAGEL2 LAPTM4B ZNF90 FIMP1 GH2 FRAS1 SYT2 NAP1L3 RP11-397K18.1 KCNK5 MRPL50P1 RP11-510M2.4 KDR
FAM220CP SLC16A1 PLAAT5 HTR1A NTS FAM169A PALM3 RP11-114H24.2 GPC4 PRSS44P TACR3 PLA2G3 LCK RND2 PDYN AC124312.1 FZD7 IQGAP2 HRH3 SCAMP5 PRSS46P ENTREP2 DPPA2 IGF2BP3 TRIM24
PTPN5 ZNF850 ATP1A2 ZNF732 SLC2A14 PCYT1B TMEM178B FREM2 PROKR2 CD24 GOLGA6D CTD-2537I9.19 UGT3A2 ADCYAP1R1 HLA-DPB2 HTR2C LRRC3B NFE2L3 MDN1 ALPK3 CYP2S1 PIWIL2 HTR7 RBPMS2 ERVMER34-1
TBX22 EPHA8 RAB3C UCMA KIF26A FGF4 FAM124A TMEFF1 CACNA2D2 TCEAL5 B3GALT5 LRRC37A12P DGKK DMRTB1 NIPSNAP1 ZNF724 CGN LAMC3 B3GALT1 DPYSL3 GFPT2 PRSS50 TSPAN33 GPR19 RP11-420K14.3
PCDH11X DAZL PPP1R3B SNAI3 GABRQ GCNT2 UTF1 GET1P1 SYT13 HES3 RP11-392E22.3 FAM163B HHLA1 RAB15 AC104131.1 GHRHR CELSR3 CHST13 GRM4 ECEL1P1 RP11-255A11.4 SUPT20HL2 NUDT10 PLPPR3 PLEKHG4B

Transcription factor: PRDM14 (PR/SET domain 14)
